Organism: Rattus norvegicus
Source: Gene Ontology annotations
Aspect: biological process
Evidence codes: IEA electronic annotation; ISO sequence orthology

Genes annotated directly (4):
- Nfkbia (NFKB inhibitor alpha): acts upstream of or within, ISO
- Nod1: involved in, IEA; ISO
- Ripk2 (receptor-interacting serine-threonine kinase 2): acts upstream of or within, ISO | involved in, IEA; ISO
- Xiap (X-linked inhibitor of apoptosis): involved in, ISO

GO term: nucleotide-binding oligomerization domain containing 1 signaling pathway
The series of molecular signals initiated by the binding of a ligand (such as a bacterial peptidoglycan) to a cytoplasmic nucleotide-binding oligomerization domain containing 1 (NOD1) protein receptor, and ending with regulation of a downstream cellular process.
Identifier: GO:0070427
Synonyms: NOD1 signaling pathway; nucleotide-binding oligomerization domain containing 1 signalling pathway
Parent terms: is a nucleotide-binding domain, leucine rich repeat containing receptor signaling pathway
